Set: MP_SUBMANDIBULAR_GLAND_HYPOPLASIA
Species: Mus musculus
Database: MSigDB 2026.2.Mm, Mammalian Phenotype Ontology
Description: decrease in the number of normal cells in normal arrangement in the submandibular gland, typically resulting in decreased size
Exact source: MP:0009522

Members (5):
- Fgf10 (fibroblast growth factor 10)
- Fgfr2 (fibroblast growth factor receptor 2)
- Nfib (nuclear factor I/B)
- Pax6 (paired box 6)
- Prdm16 (PR domain containing 16)
